L-selectin (SELL)
Therapeutic Target Database, clinical trial target

Gene: SELL
Synonyms: TQ1; SELL; Lymph node homing receptor; Leukocyte-endothelial cell adhesion molecule 1; Leukocyte surface antigen Leu-8; Leukocyte adhesion molecule-1; LECAM1; LAM-1; Gp90-MEL; CD62L
Function: Cell surface adhesion protein. Mediates the adherence of lymphocytes to endothelial cells of high endothelial venules in peripheral lymph nodes. Promotes initial tethering and rolling of leukocytes in endothelia.

Drugs by highest clinical status
Phase 3: GMI-1070 (inhibitor)
Phase 2: BAICALEIN (inhibitor)
Terminated: Hu Dreg 55; PURPUROGALLIN (inhibitor)
Investigative: LD201t1; 2,3,4-trihydroxybenzoic acid (inhibitor)
